Transcription factor: FOXR1 (forkhead box R1)
Species: Homo sapiens
Database: ChEA3 tissue library, osteoblast
Content: genes co-expressed with the factor in samples of this tissue

Co-expressed genes (300):
NKX2-8 TRIM55 GTF2F2P2 HBZP1 PPP1R2C CST5 RP11-294L11.1 GNAZ LTK FOXG1 RP11-175E9.2 PRSS3P4 DOK7 CHTF18 NOG NKX3-2 TNFRSF13C FOXD3 SLC35F3 NOS3 ACTA1 MNX1 RPL26P3 RP11-872D17.8 TBX20
FOLR1 PRAME RP11-536C10.5 SLC5A4 MYMK ACTC1 NES GZMB TNNC1 DUSP9 TLNRD1 L1CAM S1PR1 WNT3A HOXB6 HOXB3 LHX6 BMP7 PDX1 SOX21 CNTROB LYL1 CAV3 POU4F1 XIRP2
TMA16P1 GAL SOX8 ASB5 RAPSN WDR90 VGLL2 TAC3 IRS4 MYOD1 AC006548.26 AC073464.11 AP000362.1 CASP1P1 CH17-60O17.1 CH17-60O17.4 CTD-2272G21.1 CTD-2526L21.2 CTD-2587H24.4 CTD-2651B20.2 CYP4F32P DUX4L10 DUX4L11 DUX4L14 DUX4L15
ENSAP3 FAM8A3P FGFR1OP2P1 GKN3P HBZ HMGB1P29 IGHV3-79 IGLV3-29 IGLV7-46 KRTAP8-2P LA16C-349E11.1 MAGEB2 MGAT2P1 MRPL50P1 MTCO2P4 MYCLP2 NCOR1P3 OR8S21P PPP1R2P5 RP11-1149M3.2 RP11-130N24.2 RP11-16F15.4 RP11-179A10.3 RP11-197B12.1 RP11-294C11.11
RP11-300I6.5 RP11-366M4.14 RP11-408E5.4 RP11-432M8.19 RP11-544M22.3 RP11-636N17.1 RP11-983G14.2 RP4-607J2.1 RPP40P2 SSR1P2 TRBV12-2 TRIM43CP UGT1A5 UNCX USP17L12 USP17L21 VDAC1P12 VN1R91P GAGE12C GAGE12D IGHV3-42 PPP1R26P3 RP1-66C13.4 RP11-294C11.3 RPL7P3
TRIM51BP SHD TNNI1 RP6-24A23.6 GATA5 MYF5 OR10R3P ARHGAP19 CDH15 SFRP5 HS3ST5 WT1 MEPE PAX7 RP11-320N7.1 ST8SIA4 GPR179 AC006022.4 AF238380.8 FAM166AP1 FGF4 FIGLA IL6RP1 MS4A13 OR7E83P
RP11-230C9.1 RP5-1100H13.3 RP5-831C21.1 SPIC TRIM49D1 YY1P1 ELAVL2 CHRND MYL1 RP1-302G2.5 OR7E101P C6orf15 OR1L3 SKP2 F13A1 NCAPGP2 MSTN XAGE1A MYH7 BECN2 UTF1 LBX1 KLK6 FITM1 PRRT4
SP9 NPY5R NKX2-1 KCNH2 MYL11 HOXB5 GABRA3 MYL2 KIF18B BPIFA1 CIR1P2 SENP3-EIF4A1 PAGE2 KLHL41 VAMP8 ADGRA1 SMYD1 NOP56P2 MYBPC1 HOXB8 OR2W3 LMNB2 KCNQ2 ALPK3 MAGEB6
CDX2 MYOG CBFA2T3 MYBPH AVPR2 ACTB CHRNG CHRNA1 TNNT2 SBK2 BEND4 NGFR MPO LAD1 EPHA7 RTL10 MMP9 NKX2-4 UTS2R CT45A10 IVL RP11-775A1.2 REN CAMKV RP11-723C11.2
ABHD17AP9 AVP CASP3P1 CBX1P4 CTD-2533G20.1 MIMS3P HNRNPA1P2 HNRNPCL4 LCE2B LINC00265-3P NDUFB11P1 OR10G5P PRR13P4 RP1-232L24.2 RP11-170N16.1 RP11-434D2.11 RP11-583F24.6 RP11-598O12.1 RP5-984P4.1 RPL12P48 RPL21P47 RPL30P10 RPL35AP15 RPS26P56 SAPCD2P2
TMEM161BP1 TRBV11-3 ZNF92P2 CLDN4 FNDC5 MB C2orf69P2 CHCHD3P2 HSPD1P15 KB-1090H4.2 KLK8 MYO18B PSPC1P2 CTD-2060F24.1 SGCA PRR35 AMH SAGE1 ELMOD1 LRRC38 FRMD3 PMM2P1 PBX3 AC092718.1 DUSP13B
HOXB9 DYNLL1P6 RP11-262M14.2 RP11-451F20.1 DUX4L13 GH2 IGHVII-65-1 SPHKAP FJX1 DUSP4 FLT4 NDUFS5P5 MUSK TRIM48 EIF4EP3 C14orf180 OLIG2 VAT1L AC015849.14 KYNUP1 HMX1 NRAP POLE GATA4 MAGEA4
